Organism: Homo sapiens
Source: MSigDB 2026.2.Hs, GO molecular function

Members (37):
- ADH7 (alcohol dehydrogenase 7 (class IV), mu or sigma polypeptide)
- AGRP (agouti related neuropeptide)
- AGTR2 (angiotensin II receptor type 2)
- ASIP (agouti signaling protein)
- C1QTNF5 (C1q and TNF related 5)
- CCL5 (C-C motif chemokine ligand 5)
- CDK5 (cyclin dependent kinase 5)
- CLEC12B (C-type lectin domain family 12 member B)
- DKK1 (dickkopf Wnt signaling pathway inhibitor 1)
- DKK2 (dickkopf Wnt signaling pathway inhibitor 2)
- DKK3 (dickkopf Wnt signaling pathway inhibitor 3)
- DKK4 (dickkopf Wnt signaling pathway inhibitor 4)
- DKKL1 (dickkopf like acrosomal protein 1)
- DUT (deoxyuridine triphosphatase)
- ESR2 (estrogen receptor 2)
- FKBP1A (FKBP prolyl isomerase 1A)
- FST (follistatin)
- IGSF1 (immunoglobulin superfamily member 1)
- IL18BP (interleukin 18 binding protein)
- IL1RN (interleukin 1 receptor antagonist)
- IL36RN (interleukin 36 receptor antagonist)
- LILRB4 (leukocyte immunoglobulin like receptor B4)
- LRPAP1 (LDL receptor related protein associated protein 1)
- LY6E (lymphocyte antigen 6 family member E)
- LY6G6D (lymphocyte antigen 6 family member G6D)
- LY6H (lymphocyte antigen 6 family member H)
- LY6S (lymphocyte antigen 6 family member S)
- LYNX1 (Ly6/neurotoxin 1)
- LYPD1 (LY6/PLAUR domain containing 1)
- LYPD6 (LY6/PLAUR domain containing 6)
- PCSK9 (proprotein convertase subtilisin/kexin type 9)
- PTPRB (protein tyrosine phosphatase receptor type B)
- PXDN (peroxidasin)
- SLURP2 (secreted LY6/PLAUR domain containing 2)
- UCHL1 (ubiquitin C-terminal hydrolase L1)
- WFIKKN1 (WAP, follistatin/kazal, immunoglobulin, kunitz and netrin domain containing 1)
- WFIKKN2 (WAP, follistatin/kazal, immunoglobulin, kunitz and netrin domain containing 2)

Gene set: GOMF_SIGNALING_RECEPTOR_INHIBITOR_ACTIVITY
signaling receptor inhibitor activity
Exact source: GO:0030547
